abnormal endplate potential
Mus musculus (genes given as human orthologs), Harmonizome dataset MPO Gene-Phenotype Associations

defect in the excitatory response of peripheral synapses to stimulation; these amplitudes are larger than central synapse potentials (Mammalian Phenotype Ontology, MP_0002914)

Link: http://www.informatics.jax.org/searches/Phat.cgi?id=MP:0002914
Set type: phenotype
Association: gene-phenotype associations from phenotyping studies of knockout mice
Measurement: association by various assays depending on phenotype

Genes (14):
CHRNA1, CHRNG, COL13A1, DNAJC5, EEF1A2, HSPG2, MUSK, NRG1, PRKCQ, SCN8A, SLC18A3, SMN1, SNAP25, UCHL1
